# mucociliary clearance

Organism: Bos taurus
Source: Gene Ontology annotations
Aspect: biological process
Evidence codes: IEA electronic annotation

The respiratory system process driven by motile cilia on epithelial cells of the respiratory tract by which mucus and associated inhaled particles and pathogens trapped within it are moved out of the airways.

Genes annotated directly (1):
- ODAD4 (outer dynein arm docking complex subunit 4): involved in, IEA

Identifier: GO:0120197
Synonyms: mucociliary transport
Parent terms: is a respiratory system process; is a epithelial cilium movement involved in extracellular fluid movement
